# HMBOX1 (homeobox containing 1)

Organism: Homo sapiens
Source: ChEA3 tissue library, cervix
Content: genes co-expressed with the factor in samples of this tissue

Co-expressed genes (300):
PARGP1, RP11-504P24.3, SCG3, ZC3H6, NUDT3, CYP4A11, POLR1HASP, SPDYE6, SPDYE1, HAPSTR1, RP11-726G1.1, HLA-L, SLC71A3P, GOLGA2P11, HEATR4, GSTM2, RP5-1063M23.3, LRRC37BP1, BP-2189O9.2, GUSBP2, NBPF1, PTPRB, FAM231D, SERHL2, PLGLB1,
RP5-1021I20.4, UBE2L2, GTF2IP7, ZC3H12B, RP11-419C5.2, NBPF12, DNM1P51, NBPF11, TUNAR, AGAP5, SDHAP1, RP11-124L9.6, RP3-454G6.2, KLRA1P, XX-CR54.1, CCDC150P1, BEAN1, INSL6, FAR2P2, BMS1P2, CCDC180, FAM135B, AC097374.2, BPIFB9P, RP11-353N4.5,
LRRC37A15P, RP11-458D21.5, NBPF5P, NFATC3, RP1-283E3.4, AC006116.20, SBF2, BMS1P4, ALG1L2, PKD1L3, PCBP2P1, PDXDC2P, RP11-33B1.1, HNRNPA1P68, SPDYE5, MRPS6P2, NUTM2B, IGFL4, NKAPP1, GUCY1A2, RP3-472M2.2, PDPK2P, CLEC19A, TPTEP1, ADAM20,
SUGT1, RAB40A, STRIP1, RP11-1305N21.3, PDPK1, UBE2Q2P2, BLID, RP11-495P10.10, CCDC148, TMEM231, SETMAR, LGALS9, MRAP, CTB-20D2.1, CSNK1G1, CROCC2, SEPTIN14P19, RFX4, C1QTNF9, GLUD1P3, AGAP4, HNRNPA1P76, RHEX, ENO4, RP11-145E5.5,
CARINH, NR2E3, RP11-574K11.31, ENPP7P8, ANKRD20A17P, SSUH2, CSNK1A1P1, RPL23AP64, ANKRD20A5P, UBXN8, ZNF19, PDPR, ULK4P2, SLC38A3, PDZK1, RP11-15B24.5, SPDYE15, HCG27, SUGT1P3, PCBP3, AGAP10P, RP11-572F4.1, XKR5, RP11-686G8.1, ST13P10,
NPPA, RP11-496H1.1, ENPP7P4, GFOD3P, ZNF839, RP11-113D6.10, VSTM2A, RPL23AP34, RP11-43F13.1, CSPG4P10, KIAA1614, RP5-1173I20.1, ZNF337, RP4-533D7.3, KCNJ13, ENPP7P1, AC007326.1, PLGLB2, RAB28P5, PDXDC1, MYOT, OR7E13P, SLC35F4, BP-21264C1.1, TM4SF18,
SLC5A1, ACKR5, FBXL13, RP11-226E21.4, FBXW8, RPS3AP34, CHST6, RP11-100G15.12, R3HDM2, ADRB3, RP4-803A2.2, RP11-84A14.6, SULT1A3, AL450992.6, XX-FW81066F1.2, PDZK1P1, CSPG4P11, KCNJ10, ANKRD20A3P, THBS3, CASP8AP2, TULP4, KRT18P57, MLYCD, EIF4ENIF1,
FUT4, CECR7, RP11-454P7.3, MYO1H, ENDOU, RP11-697N18.3, RP11-98L12.2, EDN3, RP11-119D9.4, CCL27, RP11-157L3.6, RP11-69H7.2, PTPRQ, RAB6C-AS1, AC009120.3, RP11-848G14.2, RP11-50E11.2, TUBA3D, EEF1DP7, RBBP4P2, CROCCP3, BP-2171C21.2, NKD1, WNT2B, TAOK1,
AKAP17BP, KCNIP2, SLC9C2, PZP2P, RP11-23J9.7, CLRN1, RP11-755J8.1, CCDC196, GUSBP9, RP11-481L19.2, CTC-250P20.2, R3HDML, CTXN2, TAS2R12P, ZNF518A, CTD-2104P17.1, RP11-807E13.2, ZNF512, SLC5A8, RP11-77K12.5, GPAA1P2, BPHL, RP4-665N4.4, HMGN2P35, RP11-894J14.5,
PFN1P10, RPL23AP1, CALCB, ADAM20P1, RP11-401E9.3, HMGN2P38, PAH, OR5BK1P, PFN1P8, TCL1B, GIMD1, SSPOP, CD99P1, RTL1, LAMP5, FRMPD2, WEE2, NRXN1, SHISAL2A, IFT38, KIF28P, RP11-1277A3.2, GNRHR, RP11-322N21.2, TTC36,
CLCP1, RP11-403I13.4, RP11-166N6.3, RPL13P6, PARG, INHCAP, RP11-23J18.1, RP11-6B6.3, NPM1P43, BCLAF3, AC130709.1, AC012501.3, RP13-726E6.2, RP5-937E21.8, IGHJ6, RP11-1223D19.1, ABCB1, RNY4P13, FGF14, GPR79P, LRCOL1, RP11-848P1.9, CRHBP, RP11-144C15.1, AC016582.2,
CTD-2547E10.6, RP11-403I13.9, ADIPOQ, AMZ1, RP11-508N22.9, KCNIP4, AP000304.12, STAB2, KCNC2, FAM86HP, TMC3, AC131097.4, PFN1P4, RP11-741G21.1, CC2D2B, RP1-131F15.2, DMBT1, RP11-574E24.3, ZNF705EP, RP11-690I21.3, OFD1P6Y, KRTAP5-11, CHST4, AC004381.8, TRGV2
